Organism: Mus musculus
Source: miEAA, GO Annotations indirect mature

microRNAs (49):
- mmu-miR-216a-5p
- mmu-miR-466e-5p
- mmu-miR-3064-3p
- mmu-miR-3075-5p
- mmu-miR-511-5p
- mmu-miR-129-5p
- mmu-miR-706
- mmu-miR-1195
- mmu-miR-466k
- mmu-miR-3062-5p
- mmu-miR-1198-5p
- mmu-miR-466p-5p
- mmu-miR-324-3p
- mmu-miR-3109-3p
- mmu-miR-5101
- mmu-miR-466l-5p
- mmu-miR-339-5p
- mmu-miR-804
- mmu-miR-1897-5p
- mmu-miR-3097-3p
- mmu-miR-126a-5p
- mmu-miR-292a-5p
- mmu-miR-10a-5p
- mmu-miR-216b-5p
- mmu-miR-466i-5p
- mmu-miR-10b-5p
- mmu-miR-133a-3p
- mmu-miR-3072-3p
- mmu-miR-5135
- mmu-miR-212-3p
- mmu-miR-717
- mmu-miR-466a-5p
- mmu-miR-298-5p
- mmu-miR-1187
- mmu-miR-876-5p
- mmu-miR-290a-5p
- mmu-miR-124-3p
- mmu-miR-3089-5p
- mmu-miR-466d-5p
- mmu-miR-709
- mmu-miR-1199-5p
- mmu-miR-1903
- mmu-miR-362-3p
- mmu-miR-3082-5p
- mmu-miR-1224-5p
- mmu-miR-665-3p
- mmu-miR-142a-3p
- mmu-miR-329-3p
- mmu-miR-511-3p

microRNA set: glycogen catabolic process (GO:0005980)
